Organism: Homo sapiens
Source: GenCC gene-disease validity submissions

Genes (1):
- EPHB4 (EPH receptor B4): definitive (autosomal dominant, Ambry Genetics); definitive (autosomal dominant, ClinGen) PMID:9990854 PMID:10518221; strong (autosomal dominant, PanelApp Australia) PMID:27400125 PMID:28687708

Disease: EPHB4-associated vascular malformation spectrum
Identifier: MONDO:0700080
